Organism: Homo sapiens
Source: GenCC gene-disease validity submissions

Genes (1):
- ZP2 (zona pellucida glycoprotein 2): definitive (autosomal recessive, Ambry Genetics); strong (autosomal recessive, Labcorp Genetics (formerly Invitae)) PMID:11245577 PMID:29895852; strong (autosomal recessive, PanelApp Australia) PMID:29895852 PMID:30810869

Disease: oocyte maturation defect 6
Identifier: MONDO:0032696
